Organism: Caenorhabditis elegans
Source: Gene Ontology annotations
Aspect: cellular component
Evidence codes: IBA biological aspect of ancestor

Genes annotated directly (3):
- cpar-1 (Histone H3-like centromeric protein cpar-1): part of, IBA
- hcp-3 (Histone H3-like centromeric protein hcp-3): part of, IBA
- ZC155.2 (Histone H2A/H2B/H3 domain-containing protein): part of, IBA

GO term: CENP-A containing nucleosome
A form of nucleosome located only at the centromere, in which the histone H3 is replaced by the variant form CENP-A (sometimes known as CenH3).
Identifier: GO:0043505
Synonyms: CenH3 containing nucleosome; CENP-S-T-W-X; CNP-T-W-S-X complex
Parent terms: is a nucleosome; part of CENP-A containing chromatin
